# RP1-266L20.4

Organism: Homo sapiens
Source: miEAA, NPInter mature

microRNAs (9):
hsa-miR-146a-3p hsa-miR-146b-5p hsa-miR-3184-3p hsa-miR-423-5p hsa-miR-495-3p hsa-miR-551a hsa-miR-551b-5p hsa-miR-5688 hsa-miR-7153-5p
